Transcription factor: ZNF334 (zinc finger protein 334)
Species: Homo sapiens
Database: ChEA3 tissue library, cervix
Content: genes co-expressed with the factor in samples of this tissue

Co-expressed genes (300):
GADD45G, AFF2, RCBTB2, CPQ, CD302, UBE2D1, TRIM22, AP1S2, GLIPR2, GSPT2, ARLN, FAT3, LYVE1, YPEL5, CCN6, ZNF501, HECA, OSCAR, DHRS9, ZNF662, QPCT, LYL1, TMEM119, TMSB4X, PDLIM1P4,
MYLIP, RRAGC, BHMT2, PRKD1, RSPH4A, CMTM6, SCUBE2, GMPR, RORB, RP11-365F18.3, HTR7P1, GBP2, RPS18P13, UBE2L6, LRRN4CL, WBP4, PXK, PRDM8, FBXL5, TMEM169, CATSPERE, UBL3, CTC-539A10.7, KIT, PIK3IP1,
VCAN, EFHC2, TREML4, RP11-290L7.5, ARHGEF40, SWT1, PLXNC1, GNG2, ZFP3, PARP11, CXCR1, MAN1C1, NATD1, SLC2A10, NFE2L2, SELL, SLC66A3, GBP3, TEK, RPL5P34, FYRD1, RTP4, SATB1, HSD17B11, BTN2A2,
ZNF10, SYT11, AC096775.2, RNF130, NRBF2, COQ7, R3HDM2P2, ZNF25, IHO1, STX7, AIM2, PLXDC2, DACH1, RHOJ, TCF4, NUDT10, ACOX2, BORCS7, RGS2, SDCBP, RASSF3, RP11-496H15.2, LEPROT, WI2-1896O14.1, C2orf15,
FBXO6, MARCKS, MMP3, PID1, SERPINB10, PTGER2, CEACAM3, RP11-209A2.1, RNASE2, LAMP2, IFT88, MAP3K7CL, TCEAL7, MAFB, C14orf132, ITM2B, EAF2, ALPK1, NAMPT, PLCL1, DRAM1, KAT2B, PCDHGA10, RP11-1074O12.1, MLPH,
GPR137B, ARHGAP24, MAF, LRRC37A9P, RPL6P21, SAMD9L, LACC1, SLC40A1, FCGRT, SMIM14, ATP6V1B2, KCNN1, CMTM3, S1PR3, SCPEP1, MNDA, CNTN3, RUBCNL, LDLRAD1, RP11-331G2.6, JAM2, AOC4P, LIN7A, SLC7A14, NSMAF,
TEKT2, MDH1B, CAVIN4, GPNMB, TLE4, KCNRG, RP3-403A15.5, RNASE3, PTGIS, LURAP1, CERKL, CCDC69, LMBRD1, HMGB1P3, TMEM167B, KLHL7, LAYN, RPL30P12, RP4-576H24.2, STK17B, SERINC1, ACTG1P17, APOBEC3G, CD200, CTLA4,
SNX30, CD69, RYBP, IL17RD, MAN1A1, CAMK2D, LYST, FCGR3B, CYRIA, NUPR1, OLFML3, RNF11, AZI2, NTAN1, GIMAP2, PDPN, CPA6, ARG1, EMILIN2, MICOS10-NBL1, CSF3R, AL049794.1, STON1, RPL5P17, MMP10,
FTH1P10, CREB5, ACE, NME5, NKIRAS1, UBE2B, DOCK10, ARMCX3, ARMCX1, RPL5P22, RGL1, CARD16, RNF144A, FAM74A4, CLEC7A, APOBEC3A, CH17-60O17.11, IGHVII-44-2D, RP11-30B1.1, GCA, PRLR, CNPY4, ODAPH, CNRIP1, TMSB15B,
VWC2, RP11-368M16.3, TCEAL9, RBP1, EEF1A1P17, RPL3P7, VASH2, SLC25A30, GAS7, ID2, OLFML2B, PHACTR1, GNG10, RSAD2, RP11-339A7.1, SNAP23, NPM2, ZNF626, RESF1, CLVS1, ZEB2, AMOT, PELI1, RPL21P11, CELF2,
HMGN1P10, CTSB, CTBS, ARL6IP5, CASP1, RP11-209M4.1, RPL10P1, CYBRD1, TMEM71, KLKB1, NUCB2, RPL21P42, P2RY13, CEP85L, SH3BGRL, EDA2R, PROK2, DEFA3, LPAR6, RXFP1, RAB8B, EAPP, IRAK4, GPX8, TCN2,
ACSS3, CIRSR, OSM, NMI, TAGAP, RIPOR2, FEZ1, RPL21P13, MAGEH1, GPRASP1, DPP4, DNAJC18, EPS8, COL6A3, CHGB, PTMAP8, ABCA6, NEXN, WIPF1, CLEC2B, TMEM50B, DCN, KCND2, CCDC28A, RHOU
